# ZNF566 (zinc finger protein 566)

Organism: Homo sapiens
Source: ChEA3 tissue library, breast
Content: genes co-expressed with the factor in samples of this tissue

Co-expressed genes (300):
FAM161A, ZBTB8B, ZNF726, RP11-111M22.2, ZNF891, SCAI, AP4S1, ZNF383, ZNF583, PSPN, METTL2B, ZNF774, ZNF283, RFTN2, DRAXIN, ABRAXAS1, CA5A, SAG, ZNF430, ZNF713, ZNF765, ZNF850, ASPA, ZNF714, GEMIN6,
MCF2L2, IZUMO1, MTO1, ZNF793, RNF125, ZNF829, HINFP, CRPPA, SLC26A8, TMEM116, MORN3, AKAP5, OR7D2, AC156455.2, ZNF620, MMS22L, SLC35E3, LILRA5, ZNF556, NKAP, C2orf92, PPP5D1P, TYW5, AGBL1, TMEM236,
TRMT9B, RPS6KA5, TCF23, NMNAT1, ZFP14, NANOG, HYKK, SLC27A5, LRTOMT, ANXA13, RP11-307A17.2, ZNF549, TMEM192, BNIP3P28, ZNF843, PLCXD1, FAAP24, DDX50P1, C2orf81, TRMT10B, ZNF674, KCNJ14, ANKRD45, LRRC74B, ORAI2,
ZNF483, LINC02210, TCEANC2, AICDA, MAPKAPK5, MEIOC, IFT38, AFG2A, FAM221A, ZNF100, GALR1, PKNOX1, SCIMP, CCDC38, ACBD7, TNFRSF9, ZNF766, SNX29P2, SLC7A14, SNRNP35, EFCAB11, EFHC1, YIPF4, RP11-44F14.1, PAPOLG,
RP11-15G8.1, PCBD2, WDR31, ZNF419, DHODH, ONECUT3, ZNF225, CEP19, CCNB3P1, AC025335.1, PRR23C, UQCRHL, CHST6, ASB18, ZNF619, C5AR2, ARHGAP42P5, RAD51D, ZKSCAN3, CFL1P1, AIRE, ZFP37, SLC60A2, RP11-617J18.1, DNAL1,
ZNF724, CYB5R5, ZNF506, GPR82, RP11-169L17.3, MRLN, RPAIN, RYR3, ZNF554, ZNF445, LRRC19, ZNF8, DCDC1, RP11-551L14.4, ATP6V0A2, PIGP, RPLP0P2, MPLKIP, KCTD19, SCAND2P, CFAP68, ZNF835, RP1-296G17.3, ZNF519, TVP23A,
CTD-2651B20.5, XPNPEP3, ZNF568, AP5S1, LYRM7, LYRM4, CHST12, LCTL, CCR4, FBXO48, IZUMO2, ZNF844, AP1M1, IDO2, FCF1, AC007040.11, RP11-2I17.1, KIR3DX1, DAPK2, LRRC37A5P, XKR5, DUSP28, ZNF396, RP11-455G16.1, GTF2IRD2,
LRRC2, WHAMM, ZNF716, SEC14L6, CA14, TMEM266, TVP23C, RP11-586D19.1, PAAF1, HSP90AB7P, ZNF665, THAP6, NOL9, ZFP30, CTD-2521M24.4, ZRANB3, APOBEC3D, CLLU1, SLC4A5, LRP2BP, TPTE2P2, ZNF529, FRRS1L, METTL6, RILPL2,
ZNF567, NPFFR1, GABPB2, SPRYD4, SMIM31, FAM221B, ZNF570, CSPG4P12, AC019109.1, DNAAF1, LRRC57, NRDE2, ZNF347, CROCCP3, TLL2, SMIM8, FGF13, CRYBB2P1, ZNF493, GPALPP1, HMGB1P39, ZNF562, TMEM67, ALG11, ABHD18,
NPAP1, ZNF345, NCBP3, NME6, MITD1, DACT3, YPEL1, ZNF791, SCN3B, CYP20A1, SNX22, LRIG2, UNC13C, ST3GAL2, HSD17B2, IBA57, MSS51, TAC4, OLA1P3, DMAC2L, DDX25, UBXN2A, SMG1P7, YAF2, USP8,
SLC25A34, ATP1A4, COQ6, FBXL18, ACOT11, MSANTD1, ZBTB8A, CHRNA7, NSRP1, NLRP12, XRCC2, GPATCH1, CNR2, SLC36A2, SIRT5, SPACA6, ZNF440, ZNF546, NOS1, CCDC30, ZNF321P, ZNF605, SLC24A4, CCDC180, ZNF250,
GRK4, RP11-231P20.2, SLC25A16, EYS, C2CD3, CCDC125, ZNF154, IRGQ, DNAI4, RPS6P20, KIF6, SLC71A3P, OPA3, TAS2R4, EFCAB5, CCL16, PSMD9, HAP1, ABHD1, BRDT, PRR3, RP11-346I3.2, RP11-10O17.1, CIBAR1P2, KHDC1
